Signature: Breast_Nikolsky08_13genes
Species: Homo sapiens
Database: GeneSigDB
Description: Table 1. Mutated and amplified genes in breast cancer. An intersection between CAN genes and amplified gene sets
Tissue: Breast
Study organism: Human
Platform: Affymetrix SNP chips
Source paper: PMID 19010930, Table11

Genes (12):
- RIMS2 (regulating synaptic membrane exocytosis 2)
- ZFP64 (ZFP64 zinc finger protein)
- NCOA6 (nuclear receptor coactivator 6)
- PPM1E (protein phosphatase, Mg2+/Mn2+ dependent 1E)
- HOXA3 (homeobox A3)
- SLC6A3 (solute carrier family 6 member 3)
- ZNF569 (zinc finger protein 569)
- THBS3 (thrombospondin 3)
- ARFGEF2 (ARF guanine nucleotide exchange factor 2)
- AGAP2 (ArfGAP with GTPase domain, ankyrin repeat and PH domain 2)
- TG (thyroglobulin)
- SULF2 (sulfatase 2)
